Organism: Homo sapiens
Source: KEA3, STRING library
Content: functional partners from STRING

Associated proteins (1419):
TNNC2, MAP2K1, STK32C, RERG, FSHB, OS9, ERBB3, E2F3, APOA1, NME8, SRGAP2C, HECTD2, UBE2G1, RAB39B, JUND, RASGEF1C, PTPRQ, RGS7, FRS2, CRB2, PIM2, DIS3L2, PIK3R3, RAB5B, FMN1,
MAGI3, YWHAB, ARID1A, PLCG1, INPP5K, PTPRO, STYK1, ITSN1, VGLL2, ESR1, S100A8, ACVRL1, ARL5C, RGS17, NODAL, RAC3, SSH2, PRKDC, FZD8, PTPN3, PLCH2, ADAP2, TBKBP1, FKBP14, RGS2,
FOXA2, GJA1, GDF3, MTOR, TRHR, ARL6, SLC4A7, ATXN2L, EFNA5, MPDZ, NHERF1, THBS1, SCRIB, NRAS, RPL10, ERLEC1, ZBTB26, FLT4, TRAF4, PIK3CA, DERL1, LRP5, ERBB2, CETN1, CDH15,
RCBTB1, GATA3, SSH3, SUFU, UBE2S, SIX1, SRC, SFMBT1, YIPF1, RBM28, TMEM184B, DCUN1D1, NUS1, MYCBP2, PTPN1, PAK3, RRAS, MIB2, SNX16, BCL9L, SNAI1, RPS6KB1, MSX2, STAT5A, WAS,
PPP3CC, DAG1, SMAD5, DOK3, SMO, RBPJ, REM2, CDK8, TLR3, IL20RA, SYNJ1, KIF5C, ARF1, ITGB3, RALB, PPP5C, INPP5E, AZI2, LRIG2, LRP6, PLCH1, PIK3R1, PTPRC, TRIM46, PTPRR,
CFL2, RAB2B, TAGAP, LRRN1, PTCH2, CLIC1, PAX6, PAX7, ALG1L1P, SGK3, E2F4, COL5A2, UBE2L3, CETN2, DKK1, RGS11, RHOBTB2, PPM1N, INPP5D, HGF, PTPRJ, FGF5, TRAF5, KIF22, RRAD,
RGS9, LHX2, CCNA2, UCK2, EFNA2, CLIP4, MAPK7, GAK, ZBTB18, IDS, ZNF507, RAP2A, RAB11A, SKP1, KRT18, GLI2, ABI1, TP53RK, TNK2, COL1A1, MYOG, MYOCD, TRAF7, TDP2, MEF2C,
TGFBR2, DAPK2, CDC42, LRRC1, PLA2G4A, FZD5, LTBP3, UBE2K, RIT1, NCK2, PTPRM, EHF, APOH, SMAD1, ARF3, RABGEF1, FGF10, SETD2, LMBR1, PKM, SLC9A9, RAB39A, MOSPD3, GPC5, LIN28B,
WNT3, FANCC, RAF1, ULK4, FSD2, EFNA3, EDNRB, RGS13, CORO2B, RASL10A, STAT5B, SFN, CDKN2B, FOXH1, PTPN13, ARL1, DERL3, KIF5B, TRIM63, PRDM16, CAV2, PPP2R5C, NEDD4, MRAP2, FGFRL1,
VPS35, RAD51D, CDX2, PRRX2, GPN2, GDF11, PPP2CA, MINK1, ACTR2, RHOT1, PDZD11, NCOA3, PTPN20, IGF2, TRIB1, PAG1, DERL2, SOS1, SRRT, LRIT2, GBX2, TBXT, IFIT1B, ITGA5, VAV2,
SHC4, TSSK3, TAF7L, KLK8, ARSL, WFIKKN2, BDNF, RND3, PPM1K, DAAM1, SMAD6, KLF6, ETS2, SFRP1, VEGFC, GATA5, DVL3, PDZK1, ACTB, CDH3, UCK1, MSX1, CSDC2, SRGAP2, BAMBI,
HSP90AA1, VCP, HOXA7, RAB2A, E2F5, MANF, SCN4A, GOLGA7, PALB2, CSMD2, SLC27A4, RNF43, DCC, TERT, HACE1, IFIT2, TMPRSS11D, CCDC39, SDHC, CDKN3, CDC50B, DAND5, H3-7, PTCRA, HNRNPK,
PPP1R12C, B3GNT4, LRRC7, SLC11A2, WNT2, KAT2A, LRIT3, ERAS, LTK, VAV3, IGFBPL1, MAP3K6, TRIM27, LRRC4C, ITGAV, RAB14, FGF8, NCK1, STK36, GATA1, KIF24, CDKN1A, TGFB1, ITGA3, ACTR1A,
AKT1, AXIN2, ATR, CAV3, DLX6, SOST, FBXW7, KRIT1, FBXL5, SLC4A10, FAM174C, PPP3CA, RESP18, WWP2, LNX1, BMP2, PDPK1, ITPKB, FBN3, LMBR1L, JAG1, UAP1, SRGAP3, LAYN, ANKRD17,
CDK6, FURIN, PAFAH1B1, TMCC1, RGS6, FRAT2, ARL17B, CDH2, NOTCH2, PAPLN, PBRM1, DLG4, GEM, TJP1, IGF1R, PRSS58, MMP2, TRIM33, RREB1, LIN28A, PAK2, UBE2I, PDGFRA, SYNJ2, MARK2,
PPM1L, PPP2R5B, PLCL2, COL3A1, BMP10, PPP3R1, HBEGF, RAB12, TMEFF1, IBSP, RGS12, CHEK1, CSNK1E, KAT2B, ABCG2, FGF4, FLRT3, IGHV3-43D, CUL2, DDX6, ZNF462, SMARCC1, KIF2B, WEE1, CDV3,
EYS, CDKN1B, FBXO32, RAB11B, GDF7, SAMD1, FASTKD3, CC2D1B, HGS, BRIX1, RGS14, TGFBRAP1, AXIN1, PRDM1, FKBP15, BMPER, KIF2C, MNT, BMP5, BUB1B-PAK6, VAX1, SAMSN1, SHANK2, PPM1G, PLCD4,
BMP8A, RAD51C, HESX1, HSP90AB1, PPP1CC, ARHGEF16, WNT9B, EFNB3, STAT3, NEURL1B, JUP, PTPRN2, NOTCH1, SOCS1, PTPN4, UAP1L1, PPEF1, UBE2B, TSSK4, ASH2L, PI4KB, BMP4, DICER1, INHA, SMOC1,
PELI3, NIPAL4, RGS16, GNAS, CUL5, TGIF2, ATXN2, SLC17A1, MAPK12, RHOBTB3, MYOD1, FAT4, SLITRK1, ROS1, SLC37A2, IKZF4, INS-IGF2, PIK3R2, GRB2, SHROOM3, ACVR1C, WDR64, TGIF1, SLF1, GDF1,
SHOX2, FZD7, SBF2, CRK, RPL10L, CRB1, FBN1, G2E3, EFNA4, TNIK, GRK6, CYTIP, PTPRB, TCF7L2, IGHV4-38-2, ITSN2, FNBP1, BRCA2, RERGL, CPLANE2, KLF10, PPTC7, ATP5F1B, EYA1, INHBB,
NANOG, SNAI2, ARL13B, GRID2IP, ARL10, EPO, PLCD3, GPC4, NCAM1, CHRD, GYS1, SORCS2, SMAD2, MAPK3, PTPRU, ITGA7, SMAD9, GPR119, ILKAP, SIX3, IL16, GLI3, DSP, PLIN4, TMEM184C,
NEDD4L, PRKACB, SGCZ, GYS2, SHH, HUNK, WNT1, TGFBR3, MAPK15, NR2F2, GSC, FZD10, KITLG, RHOB, FZD3, TNMD, A1CF, CFC1B, MYF5, RAP2B, PTPN18, DNAJC6, NANOS1, UCKL1, CCNE2,
ITGA4, SMURF1, RAB5A, CSNK2B, SHC2, DIRAS1, MIER3, SERPINE2, DACT2, TLNRD1, PTPN12, MSH2, PDP2, RAC1, BMP7, PROM1, ETNK2, PTPRN, FGF1, SMARCC2, ITGB6, AGO2, PRSS1, PTGS2, NOTCH3,
PPP2R2C, SH2D1B, RAP2C, RASD2, ZNF622, UBE2O, ZNF644, CORO1C, ARL3, TLCD5, RASL12, SOX9, APPL1, RALGPS1, OTUB1, TRAP1, STAT6, PLCB3, ZNF518A, SH3PXD2B, KIF26B, ERBB4, DLX5, FCHSD1, PPM1D,
SRGAP2B, NOS3, PDLIM5, GATA6, EOMES, PLAGL1, RHEBL1, UBE2L6, LIFR, ZFYVE9, PDZD2, NOTCH4, LEFTY2, SAMD5, ITGA2, ACVR2A, TRIP10, TMEM184A, GPC6, PTPRT, LRIG3, ARL5B, ALKAL1, CYP17A1, CCND1,
ENG, CD24, NR6A1, RABL2B, RGMB, KIF2A, FGFR1, SKI, CORO1B, DUSP16, GRIP1, KDM6A, SMC1A, CDK4, ACVR2B, CBLC, PGR, FOXL2, ARL4D, PRKAG2, IGLL5, OMD, ATN1, PLEC, FOXO3,
DMD, PTPRE, AMHR2, RGS8, NCKAP1, ITGB4, PHLPP2, GDF2, FAM53B, TBX3, RALA, NOTCH2NLA, FGFR3, DCN, NHERF2, MYO9B, ID2, KLF4, CD34, SLC2A9, DVL2, WNT2B, MYO9A, TSSK6, UBE2N,
PARD6A, PTPRH, RERE, LRIT1, KIF3C, KCNH2, NANOS2, RASD1, UBR2, EGFLAM, RAB5C, STRN3, DUSP26, DOK6, CC2D1A, PTPRD, PDZD7, FSHR, ARL8B, ABO, TSSK2, DHFR, PIM1, CTNNB1, IRS4,
USP45, ID3, FZD1, ARF4, UBE2E3, ZNF25, TP53, SFRP4, PPP2CB, REM1, ITGA6, RAB4B, DOK1, PAK4, TNS2, INHBE, CDH17, INPP5J, MAPK6, ACTR1B, RHOT2, TTN, CNOT3, MAP2K7, NR4A1,
EML4, UBE2R2, SPP1, RASL11A, SCX, SOX17, CFL1, FOXN2, PPM1E, FGFR4, CHPT1, SMURF2, MAP4K4, KLF1, TRIB3, UBE2D1, KLC4, DYSF, RAB40C, TMEM171, KIF5A, SERPINE1, PLCB2, ZEB2, OBSCN,
AOPEP, CDH1, DVL1, FGF13, PSD2, HELZ2, PLCB4, PALLD, UBE2W, MYSM1, PPP2R3A, APC, SPRY2, BGLAP, IGHV3-15, VEZF1, ARL11, RGS18, RRAS2, WWP1, AMH, UBE2U, IFIT1, BMP6, LTBP1,
PCSK6, NTF3, PPP2R3C, WNT6, RGMA, FKBP7, OCRL, FIGN, PLCB1, MUSK, FOXG1, MMP11, BMP3, NCKAP1L, BAZ1B, DSTN, ISL1, VDR, YWHAE, BRSK2, TNC, WASL, VAV1, RUNX2, PEG10,
ARL8A, KDR, MAPKAPK2, TMEM181, VEGFA, ID1, MET, EIF4B, ZFYVE16, SPAG6, TXNDC11, MAPK8, PIM3, CYP19A1, RHOG, RET, CTSC, RGS21, PIGA, NANOS3, MAPK11, TRIB2, SOX1, RAB25, PTPRK,
JAG2, CCN2, EFNA1, SKOR2, RIT2, MORN1, RBL2, ZBTB5, FKBP6, RHOQ, PTPN14, FN1, RBL1, GSK3B, ARL5A, MAP3K15, HNF4G, ARL9, MLH1, ACSL4, GREM1, PLPP3, CHKB, KDM6B, RAB8A,
NAP1L5, PLCE1, VLDLR, ABI2, LTBP4, BIRC7, UBE2Z, PPP1CA, KIF16B, SPRED1, TNKS2, GPC2, BAZ2A, IGHV3-11, SIX2, WFIKKN1, ACSL3, MAP3K21, PPM1F, UBE2D2, SLITRK6, MAP3K5, BRCA1, GREM2, CDK2,
MTMR3, TWSG1, GDF6, RAC2, DYRK2, SKOR1, UBE2C, TSSK1B, MAF1, TGFBI, DNAJC22, TNKS, BIRC3, PATJ, ALG1, LDLR, RGS19, CDC25B, SPNS3, FKBP10, ITGB2, DUSP8, TGFB2, HSPG2, UBE2D3,
MXRA5, YWHAH, DACT3, CASK, LGR5, ARL14, PPP2R5E, PKLR, MMP9, PDGFRB, ZFP42, YWHAQ, EGF, LAPTM4A, TNFRSF19, WNT9A, MIB1, IRS1, YAP1, FKBP4, PP2D1, ALB, ARL16, MYC, RXRA,
ZFYVE1, MAPK4, CSMD3, ARL4C, FNDC1, SMAD3, INHBA, ZSWIM3, DDX4, NOS1, CRKL, ARF5, RHOH, RHOD, GP5, UBE2J1, SOCS3, SASH3, IGDCC4, PTPRA, GDF5, MAP2K5, KLF11, SPRED2, ACTA1,
FMNL2, MELK, CASKIN2, DLG5, SNX2, SLC37A1, BPTF, CCNE1, TECRL, LAPTM4B, KIT, FSTL3, EFNB1, SLC16A9, CECR2, CORO6, E2F1, ATM, CAV1, ARHGAP19, TGFB3, IL6ST, PLCD1, SFRP2, IGF1,
HNF4A, GDF9, RND1, KRT19, ARID2, CD44, PTPRG, GRAP2, LOC102724560, SNX1, PTPN23, MEF2D, FKBP3, DDR1, PPP1CB, NGF, RHOBTB1, BIRC6, ITPKC, PARD3, KMT2D, FGF18, MAP2K2, LIF, SHOX,
CACNA1G, ARL4A, PRRX1, GRIP2, EP300, BMP1, UBE2D4, TNS3, RALGPS2, CFAP70, DHH, YWHAG, SHROOM2, LSM2, IL34, PTK2B, SHANK1, RHEB, FMNL1, ARHGAP35, CDH16, HIVEP1, IHH, UBE2E1, PITX2,
NTF4, HAS2, SSH1, KLK11, DCUN1D2, MEF2A, TAF7, KIAA1614, UBE2Q2, NOG, NES, GDNF, LHX1, POTEF, DOK7, PIK3CG, HRAS, CDH11, PARD6G, APC2, BMPR2, ERBIN, SASH1, VANGL2, RNF111,
ALG2, HIF1A, VIM, CBL, RHOV, PDP1, SMAD7, E2F2, SPNS1, ITGB1, LEP, CERS1, MCM6, TMED10, PPP6C, RB1, CHKA, FST, SETD1B, ZBTB33, ACTG1, CCNI, RAP1A, RHBDL3, TNF,
MRPL16, PAX3, MAP3K1, XRCC3, POFUT2, FZD2, CXCR4, NR1H3, RAI1, MYLK4, EN1, STK32A, ITGB7, VAPA, RAP1B, DNAJC27, POU5F1, PTPN7, PPP4C, ARHGAP4, TBL1X, PTEN, OTX2, MAPK13, PASK,
WHRN, PODXL, CFC1, FRAT1, ITGA9, UBE2A, SIL1, WNT3A, LRRK2, EGFR, FNBP1L, SYNJ2BP, ALG11, SMAD4, CER1, GRAPL, SLC11A1, MAP7, WFDC1, FZD6, WNT7B, MAP2K4, FMNL3, INS, FKBP2,
SMOC2, KMT2B, FKBP5, IRS2, ABLIM1, SKIL, PLA2G2A, WIF1, CTDNEP1, PAEP, ATAD2B, ALK, SMC1B, PTPN22, ETNK1, NR1H2, PPM1B, STK11, ACTMAP, SP7, USH1C, RCVRN, DROSHA, VPS16, SOX2,
ELF5, TRIM23, ARL17A, DUSP3, INSR, TAMALIN, HM13, LEF1, PPEF2, MTMR4, RGS4, LEFTY1, KIFC2, RAB4A, PIK3CD, GOLGA7B, RASL10B, STRN, NKX2-5, IPO11, RAD52, GLI1, RGS1, UBR1, RGS20,
RHOC, UBE2T, A1BG-AS1, BRAF, ENO3, GATA4, PAK5, SETD1A, EPCAM, HSPA5, TJP2, INPP5B, DLL1, FHL3, RHOJ, SHC3, NR5A2, FOXO1, DIRAS3, PLCL1, MAPK14, DACT1, VAPB, IGSF1, PARD3B,
TSC22D1, FGFR2, BRSK1, RHOA, PRKAA1, NIPAL1, NIPA2, PTK2, VPREB1, RGS10, PTPRF, PGLS, PPT1, PECAM1, SHC1, DPPA4, PIK3CB, ZNF23, LRIG1, PPP2R5D, ALG1L2, PTPN21, CD4, RAD51B, EYA4,
DAAM2, RBBP8, HSP90B1, PTPN6, ANKHD1, MSTN, PAK1, LDLRAP1, CRIPTO, SH2D1A, HSPBP1, NLK, PGGT1B, NIM1K, LTBP2, NPTX1, SLIT3, ARAF, FKBP9, DBF4, MOSPD1, WNT4, FKBP1B, UBE2E2, PALS1,
RIOK3, DUSP2, PPP2R3B, PTPN9, NUMBL, IQSEC2, NFATC2, DOK2, RND2, FKBP1C, EYA3, OCLN, PTPRS, FKBP11, ARL15, PPP3CB, ZFYVE19, BMP8B, AMER1, FKBP8, PLCZ1, PTPN2, RASL11B, KLC1, DAB2,
PPP2R2A, FZD4, ZEB1, LRGUK, SLC22A11, SPNS2, FCHSD2, NLGN3, NEO1, RAB42, RAB8B, CAP2, CDC34, PPP2R2D, FRS3, GDF15, CORO1A, KRAS, MYL7, UGP2, DOK5, ENO1, IGDCC3, SPI1, KMT2C,
CBLB, BIRC2, CASP3, AGRN, TNS1, HOXA11, TSR1, MIXL1, FGF9, FKBP1A, GOPC, GAPDH, YWHAZ, HOXC8, HMOX2, DMC1, TAB1, PRKAA2, NFIA, NUMB, CD55, SRF, TRAF6, PTPN11, NFATC3,
NHERF4, RAD51, MRAP, GPC3, ITCH, HHEX, HDAC4, ABI3, CDKN2A, TESMIN, WNT7A, PARD6B, SLC26A10P, ARF6, IL6, FGF2, PRKN, MAPK1, FAF1, ZIC1, ACVR1, CD40, SMARCA4, MYH6, GATA2,
WNT10B, EFNB2, USP32, ARHGAP20, RHOF, PI4KA, PRTG, RSPO1, CASP8AP2, E2F6, FLT1, XPO5, XIAP, TJP3, ACTA2, DIABLO, LNX2, RASGRP1, RABL2A, STK40, FGF14, CORO2A, IRF4, PIDD1, KIF26A,
TRIM52, PPP5D1P, OXTR, INPPL1, PTCH1, CLPTM1L, NFAT5, FZD9, UBE3A, RHOU, BMP15, PTPN5, ENO2, TWIST1, MRAS, FRZB, OSBPL8, PLCG2, GDF10, LONRF2, PDHX, EYA2, SRGAP1, CREBBP, DOK4,
GPC1, STK32B, CDH5, JUN, RGS5, RGS3, PTPRZ1, PPM1A, INHBC, INSRR, GRAP, CDK1, PPP2R5A, EDARADD, ETS1, CDC25A, CUL1, DIRAS2, FRMPD2

Kinase: ACVR1B (activin A receptor type 1B)
